Organism: Homo sapiens
Source: ChEA3 tissue library, urinary
Content: genes co-expressed with the factor in samples of this tissue

Co-expressed genes (300):
FRK TIGD1 NOPCHAP1 B4GALNT2 LCLAT1 NXNL2 DDHD1 INTU ZNF562 SPATA6L FAM241A KIAA1328 ERVW-1 ZNF493 CYB5R4 TECRL POC1B RPAP2 PRDM7 KYNU CCDC125 RP1-76C18.1 FAM228B ATP9B ODF2L
ADAM32 EFCAB3 RP11-484L7.2 LCN15 ALG11 FSIP2 AKR1B15 AC073333.1 KPNA5 ZC3H11D ZDHHC15 ZNF37A CCDC144A CCDC122 SZT2 CCDC83 CFAP69 MIPOL1 ZNF480 INO80C ZNF37BP SFT2D2 ZSCAN30 CCDC30 EFCAB5
MTRFR AL023806.1 SERPINA10 ADAMTSL3 SLFN12L CCDC169 TMC2 OLA1P3 IGFL4 ZNF519 ALPK1 WDPCP PUS7L RP11-453N18.1 NEDD4 ASTN2 EFHC1 TCAF2 HLA-DQA1 ZNF471 C4BPB CCDC90B FGF13 TPH2 SCART1
EFCAB6 EPPIN GSTO2 DLEU1 SULT1B1 UGGT2 SHISA9 UNC80 TEX9 RP11-124L9.2 REL ZNF670-ZNF695 ADGB PGBD2 TMEM212 KLRD1 STK33 SRD5A1 TMEM182 CTD-2554C21.2 CYB5R5 TRAPPC3L AC009060.1 PDE6A GCSAML
LHFPL5 STK31 RP11-455G16.1 KCNV1 CYP3A5 SHC4 APOL4 CLN5 AP002962.1 GALR1 ANKRD20A19P ZNF280D CSPG4P12 MLANA ZNF780A HTRA4 FAM47E AC008072.1 RDH16 CFLAR GADL1 RP11-47I22.4 CDKL5 FBXO15 CHRM5
PARP15 RP11-15J10.8 C8orf34 FNTA RABGAP1L ASB3 RP11-749H20.3 C12orf76 HELB UTS2B DYNAP DELEC1 ATP10B NAPG ZNF470 MYLK3 SLC22A25 PPIP5K2 VPS13B ZNF788P GVQW1 KIAA2012 HTN1 LINS1 PCDHA4
ZNF429 TPM3P9 CRACR2A NEGR1 RASEF HTN3 NFX1 SPTLC3 ABCA9 DNAJC10 PEAK1 AAK1 WHAMMP2 RNASEL ZFP14 KCNB1 BCAS3 CTCFL ABCC9 AL136097.1 NPAP1 STK3 SPATA31G1 USP33 ZNF571
TRIM4 WTIP ARHGAP15 METTL8 TBCK CATSPERB AMN1 MBD5 ZNF611 WHAMMP3 ACSF3 CYP46A1 KCNE4 PATE4 ZNF585A RP11-646I6.3 PPP5D1P KLF8 TFPI SIDT1 RP11-124L9.1 RP11-536C10.3 TET2 RP11-74M13.4 GK5
TOGARAM2 ZNF506 REDIC1 RP11-169L17.3 USP15 TTC7B RP11-9J18.1 CTD-2311M21.2 EYS DNAJB7 ZNF426 RP11-454F8.2 HNRNPA1P54 TBC1D8B FAM186A INTS6 WFDC1 MYORG RUFY2 TMEM236 CSMD3 VNN3P CLLU1 RP11-386I23.1 CA5B
OPHN1 POFUT3 ZNF200 LINC02898 SPINK9 SOD2 ESR2 OMG PFN1P2 RPL3L BAZ2B TPRXL ZBTB37 KRABD5 ZNF333 ATXN3 CRYBB2P1 TBC1D32 AC000367.1 ZNF621 RP11-10O17.1 NWD1 RP11-176H8.1 SMG1 ACOT11
RP11-188C12.2 ZNF321P ZNF264 SPDYE10 ANKMY1 ZNF736 ZNF225 ZNF430 GDAP2 IQCF3 TRABD2A KCTD18 GLB1L3 MAB21L3 RGPD5 SDCCAG8 RP5-1000K24.2 PCDHGA8 LPP ZNF224 CAPS2 ZNF814 ZNF100 RP11-1023L17.2 SLC35A3
ZNF549 FER AC017081.1 AC017081.3 ZNF708 FTO PGM5P2 THADA GOLGA2P5 ASCC1 CASP10 RP11-203I2.2 TSPAN19 MRTFB EML6 AVL9 SPDYE16 OPRM1 S100PBP RGSL1 PRDM5 SYCP1 RP11-1023L17.1 TTC34 ZNF26

Transcription factor: POU5F2 (POU domain class 5, transcription factor 2)
